PIP2(18:3(9Z,12Z,15Z)/18:0)
Homo sapiens, Harmonizome dataset HMDB Metabolites of Enzymes

Link: http://www.hmdb.ca/metabolites/HMDB10111
Set type: metabolite
Association: protein-metabolite associations by manual literature curation
Measurement: association by literature curation

Genes (80):
- PTDSS2 (phosphatidylserine synthase 2)
- PITPNM3 (PITPNM family member 3)
- ATP8B1 (ATPase phospholipid transporting 8B1)
- PLCD3 (phospholipase C delta 3)
- PIGF (phosphatidylinositol glycan anchor biosynthesis class F)
- PIGB (phosphatidylinositol glycan anchor biosynthesis class B)
- PLCB2 (phospholipase C beta 2)
- PLSCR3 (phospholipid scramblase 3)
- ATP9A (ATPase phospholipid transporting 9A)
- PLA1A (phospholipase A1 member A)
- ATP11B (ATPase phospholipid transporting 11B (putative))
- PIK3CA (phosphatidylinositol-4,5-bisphosphate 3-kinase catalytic subunit alpha)
- INPPL1 (inositol polyphosphate phosphatase like 1)
- PIP4P1 (phosphatidylinositol-4,5-bisphosphate 4-phosphatase 1)
- PITPNC1 (phosphatidylinositol transfer protein cytoplasmic 1)
- PLCB3 (phospholipase C beta 3)
- PITPNB (phosphatidylinositol transfer protein beta)
- PLCB4 (phospholipase C beta 4)
- INPP5D (inositol polyphosphate-5-phosphatase D)
- PLEKHA8 (pleckstrin homology domain containing A8)
- PLSCR2 (phospholipid scramblase 2)
- PLCH1 (phospholipase C eta 1)
- PIGV (phosphatidylinositol glycan anchor biosynthesis class V)
- ATP8B3 (ATPase phospholipid transporting 8B3)
- PLCXD1 (phosphatidylinositol specific phospholipase C X domain containing 1)
- ATP8A2 (ATPase phospholipid transporting 8A2)
- PIGL (phosphatidylinositol glycan anchor biosynthesis class L)
- PLCD4 (phospholipase C delta 4)
- PIGN (phosphatidylinositol glycan anchor biosynthesis class N)
- PIGW (phosphatidylinositol glycan anchor biosynthesis class W)
- PIGZ (phosphatidylinositol glycan anchor biosynthesis class Z (Gwada blood group))
- PLCXD3 (phosphatidylinositol specific phospholipase C X domain containing 3)
- PIP4P2 (phosphatidylinositol-4,5-bisphosphate 4-phosphatase 2)
- ASAP1 (ArfGAP with SH3 domain, ankyrin repeat and PH domain 1)
- PLCXD2 (phosphatidylinositol specific phospholipase C X domain containing 2)
- PIGQ (phosphatidylinositol glycan anchor biosynthesis class Q)
- CAVIN2 (caveolae associated protein 2)
- PIGY (phosphatidylinositol glycan anchor biosynthesis class Y)
- PLSCR5 (phospholipid scramblase family member 5)
- TPTE2 (transmembrane phosphoinositide 3-phosphatase and tensin homolog 2)
- PIGS (phosphatidylinositol glycan anchor biosynthesis class S)
- PLSCR4 (phospholipid scramblase 4)
- PIK3CD (phosphatidylinositol-4,5-bisphosphate 3-kinase catalytic subunit delta)
- ATP10D (ATPase phospholipid transporting 10D (putative))
- PISD (phosphatidylserine decarboxylase)
- PIK3CB (phosphatidylinositol-4,5-bisphosphate 3-kinase catalytic subunit beta)
- PIGM (phosphatidylinositol glycan anchor biosynthesis class M)
- PIK3CG (phosphatidylinositol-4,5-bisphosphate 3-kinase catalytic subunit gamma)
- ATP10B (ATPase phospholipid transporting 10B (putative))
- PIK3C3 (phosphatidylinositol 3-kinase catalytic subunit type 3)
- PLSCR1 (phospholipid scramblase 1)
- PIGC (phosphatidylinositol glycan anchor biosynthesis class C)
- PITPNA (phosphatidylinositol transfer protein alpha)
- PLCB1 (phospholipase C beta 1)
- PITPNM1 (phosphatidylinositol transfer protein membrane associated 1)
- PIGT (phosphatidylinositol glycan anchor biosynthesis class T)
- ATP11C (ATPase phospholipid transporting 11C (ATP11C blood group))
- PLCH2 (phospholipase C eta 2)
- PIGO (phosphatidylinositol glycan anchor biosynthesis class O)
- PLCE1 (phospholipase C epsilon 1)
- ATP8B4 (ATPase phospholipid transporting 8B4 (putative))
- PITPNM2 (phosphatidylinositol transfer protein membrane associated 2)
- PREX1 (phosphatidylinositol-3,4,5-trisphosphate dependent Rac exchange factor 1)
- PIGX (phosphatidylinositol glycan anchor biosynthesis class X)
- ATP10A (ATPase phospholipid transporting 10A (putative))
- PIGA (phosphatidylinositol glycan anchor biosynthesis class A)
- PTDSS1 (phosphatidylserine synthase 1)
- PLTP (phospholipid transfer protein)
- PIGH (phosphatidylinositol glycan anchor biosynthesis class H)
- PIGU (phosphatidylinositol glycan anchor biosynthesis class U)
- PTEN (phosphatase and tensin homolog)
- ATP8B2 (ATPase phospholipid transporting 8B2)
- ATP8A1 (ATPase phospholipid transporting 8A1)
- PLCG1 (phospholipase C gamma 1)
- PIGG (phosphatidylinositol glycan anchor biosynthesis class G (EMM blood group))
- PLCD1 (phospholipase C delta 1)
- ACAP1 (ArfGAP with coiled-coil, ankyrin repeat and PH domains 1)
- PLCG2 (phospholipase C gamma 2)
- PLCZ1 (phospholipase C zeta 1)
- ATP11A (ATPase phospholipid transporting 11A)
